# Membrane Assembly (GO:0071709)

Organism: Homo sapiens
Source: Enrichr library GO Biological Process 2026
Set type: genes annotated to a Gene Ontology biological process
Resource: http://www.geneontology.org/

Genes (40):
SPAST, CHMP2B, NSFL1C, CHMP4B, VPS4A, ANK3, UGCG, LRP4, S100A10, CHMP4A, NLGN2, SPTBN1, NRXN1, CHMP3, CHMP2A, CHMP5, NLGN4X, TLCD2, EMP2, STX2, IL1RAPL1, ANXA2, CHMP1A, STX4, PTPRD,
NLGN1, CHMP7, RFTN1, CHMP4C, VPS4B, UBXN2A, PTEN, UBXN2B, CHMP1B, DMKN, NRXN2, CHMP6, NLGN3, LRCH4, TLCD1
